Organism: Saccharomyces cerevisiae S288C
Source: Saccharomyces Genome Database phenotype annotations

Genes whose perturbation gives this phenotype (1):
- GRR1 (SCF ubiquitin ligase complex subunit GRR1): reduction of function, classical genetics PMID:6988675

Phenotype: respiratory metabolism: decreased rate (ethanol)
Parent terms: is a respiratory metabolism: decreased rate
